Organism: Homo sapiens
Source: DSigDB
Evidence: text mining of abstracts

Genes named with it (1):
- HADHA (hydroxyacyl-CoA dehydrogenase trifunctional multienzyme complex subunit alpha): PMID 23281927, 22484915, 21523436, 23864426, 21391228, 21391228

Compound: Thiodigalactoside
